Organism: Xenopus laevis
Source: Alliance of Genome Resources disease annotations
Further genes annotated only to more specific terms: 354
Evidence codes: IEA electronic annotation

Associated genes (2):
- serpine1.L (serpin peptidase inhibitor, clade E (nexin, plasminogen activator inhibitor type 1), member 1 L homeolog): implicated via orthology, IEA based on SERPINE1 (Hsa)
- serpine1.S (serpin peptidase inhibitor, clade E (nexin, plasminogen activator inhibitor type 1), member 1 S homeolog): implicated via orthology, IEA based on SERPINE1 (Hsa)

Disease: hemorrhagic disease
Spontaneous or near spontaneous bleeding caused by a defect in clotting mechanisms (BLOOD COAGULATION DISORDERS) or another abnormality causing a structural flaw in the blood vessels (HEMOSTATIC DISORDERS).
Identifier: DOID:2213
Synonyms: ABNORMAL BLEEDING; hemorrhagic diatheses; hemorrhagic diathesis; hemorrhagic disorder; hemorrhagic disorders
Parent terms: is a blood coagulation disease
Child terms with annotated genes: alpha-2-plasmin inhibitor deficiency (2); disseminated intravascular coagulation (18); vitamin K deficiency bleeding (2); factor VIII deficiency (22); hemophilia B (4); factor XIII deficiency (5); factor VII deficiency (1); factor V deficiency (3); blood platelet disease (152); factor X deficiency (1); factor XII deficiency (1); prothrombin deficiency (2); congenital afibrinogenemia (6); purpura (35); vascular hemostatic disease (204); Wiskott-Aldrich syndrome (4)
